Set: Choriocarcinoma
Species: Homo sapiens
Database: Enrichr library Rare Diseases GeneRIF ARCHS4 Predictions
Set type: genes associated with a disease
Resource: https://www.ncbi.nlm.nih.gov/gene/about-generif

Genes (200):
PALM2AKAP2, CHMP4B, ZDHHC5, NIBAN2, TPM4, SURF4, TLN1, PACSIN2, SLC16A3, DRAM1, ISY1-RAB43, EFEMP2, MMP14, RAPGEF1, MYO9B, COL6A2, GRN, TPD52L2, PXDC1, CTDSP1, CAPZB, INPPL1, CRIM1, EMP1, ABCC1,
PLCB3, LAMB2, ANXA11, CNOT12, EMILIN2, IGF2R, SLC9A1, TNS3, SPSB1, DLST, ADGRA2, ITGB5, PLEKHO2, CD151, SIRPA, CAVIN1, HTRA1, CTSD, GNAI2, EHBP1L1, MRC2, BCL9L, PLOD1, UBE2Z, RRAS,
VASN, MAFK, GSN, SLC12A4, FCGRT, CTSZ, LRP1, PDGFRB, SDF4, ZYX, BCL3, ADM, TFE3, NDST1, HEXB, PGAP6, PSAP, MYH9, PXN, IL13RA1, CAPNS1, BMP1, VASP, TRAM2, OSMR,
GAS6, LASP1, ECE1, MXRA8, FOSL2, TAOK2, MOGS, SLC39A13, PNPLA6, ARHGEF11, SPHK1, TNFRSF1A, SZRD1, HEG1, INF2, MGAT4B, HDLBP, SNX33, MVP, WDR81, CRTAP, PARVA, CTSB, EHD2, H6PD,
CD81, FAM20C, LTBP2, DAB2, APLP2, SLC39A7, GNA12, TRIP10, ACTN4, CDC42BPB, MAN2B1, MINK1, TGFBR2, SQOR, NECTIN2, CD68, SH3PXD2B, TMBIM1, ERF, SHC1, CKAP4, SYDE1, MYO1C, NOTCH2, TIMP2,
LMNA, SRC, GAA, TBC1D2, CHPF2, LAMB1, FSTL1, IER3, HMOX1, PICALM, SNX9, PPARD, CEBPB, SLC4A2, SBNO2, GPR107, ITPRIPL2, OGFR, WDR1, ABCD1, FNDC3B, FURIN, PLEKHM2, EHD4, TMEM127,
NID1, LAMC1, TBC1D2B, PLXND1, PI4K2A, NUCB1, PLXNB2, GRINA, CTSL, LRP10, TSPAN4, GNS, TNIP1, SELENON, SERPINH1, GNB2, ANO6, RAB35, LAMP1, MMP2, COL6A1, PFKFB3, MGAT1, MAPKAPK2, CTSA,
RHOC, FLNA, ENG, TGOLN2, METRNL, SLC15A3, TTYH3, NFE2L1, CAPN2, NAGLU, RAB5C, RCN3, CD248, SEC61A1, UBTD1, TOM1, EPAS1, MYOF, FLII, CYFIP1, ADAM9, RRBP1, ACTN1, APH1A, ARHGAP31
